OMIM Gene-Disease Associations
Organism: Homo sapiens
Source: Harmonizome
Disease- or phenotype-causing gene mutations for heritable human diseases or phenotypes curated from biomedical publications

{stature qtl 7}: STQTL7
congenital disorder of glycosylation, type iif: SLC35A1
  Congenital disorder of glycosylation type IIf (CDG-IIf) is an extremely rare form of CDG syndrome (see this term) characterized clinically in the single reported case by repeated hemorrhagic incidents, including severe pulmonary hemorrhage. (Orphanet Rare Disease Ontology, Orphanet_238459)
deafness, autosomal recessive 74: MSRB3
porphyria, acute hepatic: ALAD
{deafness, autosomal recessive 12, modifier of}: ATP2B2
short stature, onychodysplasia, facial dysmorphism, and hypotrichosis: POC1A
?{parkinson disease 5, susceptibility to}: UCHL1
?isolated growth hormone deficiency due to defect in ghrf: GHRH
{craniosynostosis 5, susceptibility to}: ALX4
hypospadias 1, x-linked: AR
breast cancer, somatic: AKT1, KRAS, PIK3CA, RB1CC1, SLC67A1, TSG101
[fasting plasma glucose level qtl 5]: GCKR
{alzheimer disease 16}: AD16
spinal muscular atrophy-3: SMN1
deafness, autosomal recessive 44: ADCY1
ataxia with isolated vitamin e deficiency: TTPA
  Ataxia with vitamin E deficiency (AVED) is a neurodegenerative disease belonging to the inherited cerebellar ataxias. It is mainly characterized by progressive spino-cerebellar ataxia, loss of proprioception, areflexia, and is associated with a marked deficiency in vitamin E. (Orphanet Rare Disease Ontology, Orphanet_96)
?retinitis pigmentosa 23: OFD1
{parkinson disease, susceptibility to}: ADH1C, MAPT, TBP
{migraine with aura, susceptibility to, 9}: MGR9
{hirschsprung disease, susceptibility to, 8}: HSCR8
{pancreatic cancer, susceptibility to, 1}: PALLD
3-beta-hydroxysteroid dehydrogenase, type ii, deficiency: HSD3B2
short-rib thoracic dysplasia 7 with or without polydactyly: WDR35
spastic paraplegia 31, autosomal dominant: REEP1
mental retardation, autosomal dominant 16: SMARCA4
basal cell nevus syndrome: PTCH1, PTCH2, SUFU
  OMIM mapping confirmed by DO. [SN]. (Human Disease Ontology, DOID_2512)
woolly hair, autosomal dominant: KRT74
epiphyseal dysplasia, multiple, 5: MATN3
lymphocytic leukemia, acute t-cell: RAP1GDS1
immunodeficiency 24: CTPS1
